Serotonin Transporter Activity(Homo sapiens)
Homo sapiens, Harmonizome dataset WikiPathways Pathways 2014

Link: http://www.wikipathways.org/instance/WP1455_r68965
Set type: pathway

Genes (11):
- IL1B (interleukin 1 beta)
- IL1R1 (interleukin 1 receptor type 1)
- ITGB3 (integrin subunit beta 3)
- MAOA (monoamine oxidase A)
- NOS1 (nitric oxide synthase 1)
- PPP2CB (protein phosphatase 2 catalytic subunit beta)
- SCAMP2 (secretory carrier membrane protein 2)
- SLC6A4 (solute carrier family 6 member 4)
- STX1A (syntaxin 1A)
- TGFB1I1 (transforming growth factor beta 1 induced transcript 1)
- TPH2 (tryptophan hydroxylase 2)
